Set: B3GNT9
Species: Homo sapiens
Database: Harmonizome dataset Pathway Commons Protein-Protein Interactions
Description: UDP-GlcNAc:betaGal beta-1,3-N-acetylglucosaminyltransferase 9.  (NCBI Entrez Gene Database, 84752)
Link: http://www.ncbi.nlm.nih.gov/gene/84752
Set type: interacting protein
Association: protein-protein associations from low-throughput or high-throughput protein-protein interaction data
Measurement: association by data aggregation

Genes (43):
- AHSA1 (activator of HSP90 ATPase activity 1)
- AIFM1 (apoptosis inducing factor mitochondria associated 1)
- BCR (BCR activator of RhoGEF and GTPase)
- CFTR (CF transmembrane conductance regulator)
- CSE1L (chromosome segregation 1 like)
- ELOB (elongin B)
- HSP90AB1 (heat shock protein 90 alpha family class B member 1)
- HSPA1L (heat shock protein family A (Hsp70) member 1 like)
- HSPA2 (heat shock protein family A (Hsp70) member 2)
- HSPA7 (heat shock protein family A (Hsp70) member 7 (pseudogene))
- HSPD1 (heat shock protein family D (Hsp60) member 1)
- LGALS3 (galectin 3)
- MDFI (MyoD family inhibitor)
- MUC1 (mucin 1, cell surface associated)
- MUC12 (mucin 12, cell surface associated)
- MUC13 (mucin 13, cell surface associated)
- MUC15 (mucin 15, cell surface associated)
- MUC16 (mucin 16, cell surface associated)
- MUC17 (mucin 17, cell surface associated)
- MUC19 (mucin 19, oligomeric (gene/pseudogene))
- MUC2 (mucin 2, oligomeric mucus/gel-forming)
- MUC20 (mucin 20, cell surface associated)
- MUC21 (mucin 21, cell surface associated)
- MUC3A (mucin 3A, cell surface associated)
- MUC3B (mucin 3B, cell surface associated)
- MUC4 (mucin 4, cell surface associated)
- MUC5AC (mucin 5AC, oligomeric mucus/gel-forming)
- MUC5B (mucin 5B, oligomeric mucus/gel-forming)
- MUC6 (mucin 6, oligomeric mucus/gel-forming (gene/pseudogene))
- MUC7 (mucin 7, secreted)
- MUCL1 (mucin like 1)
- PPP2R1A (protein phosphatase 2 scaffold subunit Aalpha)
- PSME2 (proteasome activator subunit 2)
- RACK1 (receptor for activated C kinase 1)
- RYR2 (ryanodine receptor 2)
- S100A7 (S100 calcium binding protein A7)
- SNHG32 (small nucleolar RNA host gene 32)
- SNX4 (sorting nexin 4)
- SQOR (sulfide quinone oxidoreductase)
- TFG (trafficking from ER to golgi regulator)
- THEM6 (thioesterase superfamily member 6)
- UBB (ubiquitin B)
- XPO1 (exportin 1)
